GO term: mRNA splice site recognition
Species: Danio rerio
Database: Gene Ontology annotations
Description: Selection of a splice site by components of the assembling spliceosome.
Identifier: GO:0006376
Parent terms: is a protein-RNA complex assembly; part of spliceosomal complex assembly
Child terms with annotated genes: mRNA 5'-splice site recognition (5)
Aspect: biological process
Evidence codes: IBA biological aspect of ancestor; IEA electronic annotation; ISS sequence or structural similarity

Genes annotated directly (2):
- khdc4 (KH domain containing 4, pre-mRNA splicing factor): involved in, ISS; IBA
- luc7l (LUC7-like (S. cerevisiae)): involved in, IEA; IBA

Genes annotated directly: involved in, IBA (9):
celf3a celf4 trnau1apa celf2 celf1 trnau1apb puf60a celf3b puf60b

Further genes annotated to more specific terms (5):
- si:dkeyp-104f11.2
- snrpc (small nuclear ribonucleoprotein polypeptide C)
- sfswap (splicing factor SWAP)
- si:ch211-114c17.1 (si:ch211-114c17.1)
- prpf39 (PRP39 pre-mRNA processing factor 39 homolog (yeast))
